# Metaphyseal chondrodysplasia Schmid type

Organism: Homo sapiens
Source: Enrichr library Rare Diseases AutoRIF Gene Lists
Set type: genes associated with a disease
Resource: https://amp.pharm.mssm.edu/geneshot/

Genes (9):
- COL10A1 (collagen type X alpha 1 chain)
- COL11A1 (collagen type XI alpha 1 chain)
- COL5A1 (collagen type V alpha 1 chain)
- FGFR3 (fibroblast growth factor receptor 3)
- FURIN (furin, paired basic amino acid cleaving enzyme)
- KRAS (KRas proto-oncogene, GTPase)
- SHOX (SHOX homeobox)
- TG (thyroglobulin)
- XBP1 (X-box binding protein 1)
